Organism: Homo sapiens
Source: Harmonizome dataset GO Biological Process Annotations 2023
Set type: biological process
Association: gene-biological process associations from curated gene annotations
Measurement: association by literature curation

Genes (8):
ZFAND1, DNAJC17, VCP, KLC1, KIF5B, DYRK3, TFIP11, DHX8

Gene list: protein-RNA complex disassembly
The disaggregation of a protein-RNA complex into its constituent components. (Gene Ontology, GO_0032988)
Link: http://amigo.geneontology.org/amigo/term/GO_0032988
